# MIANSERIN

Organism: Homo sapiens
Source: DGIdb

Targets (17):
- ADRA1A (adrenoceptor alpha 1A): inhibitor; GuideToPharmacology
- ADRA1B (adrenoceptor alpha 1B): inhibitor; GuideToPharmacology
- ADRA1D (adrenoceptor alpha 1D): inhibitor; GuideToPharmacology
- ADRA2A (adrenoceptor alpha 2A): TEND, TdgClinicalTrial
- CYP2D6 (cytochrome P450 family 2 subfamily D member 6 (gene/pseudogene)): PharmGKB
- CYP3A4 (cytochrome P450 family 3 subfamily A member 4): PharmGKB
- DRD1 (dopamine receptor D1): DTC
- HRH1 (histamine receptor H1): TEND, TdgClinicalTrial
- HSPA5 (heat shock protein family A (Hsp70) member 5): DTC
- HTR2A (5-hydroxytryptamine receptor 2A): inhibitor; GuideToPharmacology, TEND, TdgClinicalTrial
- HTR2B (5-hydroxytryptamine receptor 2B): inhibitor; GuideToPharmacology
- HTR2C (5-hydroxytryptamine receptor 2C): inhibitor; GuideToPharmacology, TEND, TdgClinicalTrial
- HTR3A (5-hydroxytryptamine receptor 3A): DTC
- HTR4 (5-hydroxytryptamine receptor 4): DTC
- HTR6 (5-hydroxytryptamine receptor 6): inhibitor; GuideToPharmacology
- HTR7 (5-hydroxytryptamine receptor 7): inhibitor; GuideToPharmacology
- LPAR1 (lysophosphatidic acid receptor 1): inhibitor; GuideToPharmacology
